# MP_ENLARGED_ATRIOVENTRICULAR_VALVE

Organism: Mus musculus
Source: MSigDB 2026.2.Mm, Mammalian Phenotype Ontology

an increase in the total area occupied by either one or both of the atrioventricular valves

Members (5):
Smad6 Adam17 Ptpn11 Idua Hbegf

Exact source: MP:0031570
